Organism: Homo sapiens
Source: Harmonizome dataset ENCODE Transcription Factor Targets (part 4 of 4)
Set type: transcription factor
Association: target gene-transcription factor associations by binding of transcription factor near transcription start site of gene
Measurement: transcription factor DNA-binding by ChIP-seq

Genes, continued:
PROS1, INHBE, DDX42, LDLRAD1, MAPK1, XRCC6, PTGR3, DCSTAMP, RABEPK, DCAF11, DAD1, DHX9, MIR659, PLOD1, SAMD4B, STX6, IFITM2, MANF, CXCL17, SPPL3, MDH1B, MIR3926-1, SNORA67, RBM25, UNC13B,
MDM2, HADH, TMEM179B, CFAP210, SARS2, MICOS10-NBL1, OR52A1, CELA1, SNORA11B, MASTL, DNAH12, OGDH, HADHA, STAM2, SNX2, TMEM161A, ARHGAP1, GFER, BPGM, PCNT, SNORA3B, LOC100506804, CSDE1, LOC100128288, DGKE,
PIM2, PEX11A, DMC1, MTIF3, INTS6L, SH2D4A, ZNF155, ABCA13, DLEU1, ZNF709, PPHLN1, RELL1, FNTA, ODF4, STARD10, GBA1, LSM12, NCKAP1, GRHPR, ZNF512B, EPC1, JHY, CYP2R1, DPH7, ACBD6,
DNAI2, THAP1, NBN, GTPBP2, C17orf58, SNORA29, AIMP1, UBE2T, TBC1D9, OXNAD1, OSBP, AKR1C3, PDCD6IP, ATP9B, LPA, S100P, KCNQ1OT1, ATP8B3, SNORA65, KIF22, GDF15, BSDC1, PCYT1B, DUSP12, HSD17B4,
RPS8, UBXN8, TMCO6, ACTN3, PLAGL1, CAPS, OR5A2, CDR2L, LYRM4, SSR2, ELOB, RDH11, SNAPC3, CYBA, TFCP2, TAF2, COG6, UTP25, DHRS4, SDHD, LCK, ALDH16A1, UBE2A, LOC148413, ELP3,
SNORD1C, NR2C1, TPI1P2, DYNC1LI1, SNORD15B, LINC00488, MIR4648, MIR4499, OPN1SW, FAM151B, FAM110A, S100A4, CSE1L, MIR30C1, INO80, SLC1A4, SUN2, ZBTB26, MIR4295, GCH1, DGKA, C1orf52, NUDT7, MTHFD2L, SNORA33,
EIF4A2, MIR577, RBSN, GRB7, SZRD1, SDK1, MS4A3, PRKDC, TPCN1, ZNF697, PODNL1, EIF2AK1, LINC00324, PELI1, SERPINB9, CPSF2, DHRS3, BRCC3, F2, C5AR2, TMEM183A, SPIN2B, ELP1, ABHD17B, SRRM3,
CHMP3, H2BC11, MVD, CDKL4, TMX2-CTNND1, UBASH3A, BTN3A1, ZNF326, GSKIP, TEDC2, MARCHF7, ZNF613, MIR608, METTL5, WDFY3, TPSG1, DTD1, TMEM198B, CRYBB2P1, HCG25, PRKAR1B, RFC4, TNFRSF1A, G3BP1, ZDHHC24,
MED15, WDR3, CLHC1, ADAMTS3, SYVN1, CASP10, MBL2, EIF2B1, SUGP2, IKZF4, UTP14C, OCRL, MANSC4, AGMAT, MAST2, LENG8, TAL1, DSE, IL5RA, HNRNPF, FARS2, TMPRSS9, NPPB, HM13, NFRKB,
MIR4515, DTWD2, FGG, SLC22A31, HLF, SLC22A4, HASPIN, CEACAM1, ANAPC7, AHCY, PLEKHA4, MRPS23, NAA60, ZNF625, RPL27A, ILF3, HEG1, VOPP1, PTPRF, MIR4300, CBX5, SLC38A1, SCRT2, TAF1D, TLN2,
NUP205, KRT8, FAM114A2, EIF2A, CYP1B1, CENPN, ABCC4, B9D2, GALNT16, ATMIN, ACLY, STRIP2, MIR598, COG5, COQ4, ICE1, MIR320A, COL9A3, ARV1, HECTD2, SGSM2, COL1A2, RSU1, MAGI2, SSNA1,
PDAP1, IRAK4, NDUFA3, RBM27, ANO8, PIKFYVE, MTMR10, AHCYL2, LOC154872, NMRAL2P, ACTR6, NOCT, SLC35D2, HSD11B2, ORC3, MMAB, MXD1, ZHX1, CNOT8, FHIP1A, ANKRD40, PRAME, FANCD2, LOC645949, BTBD18,
KCTD9, DIAPH3, MRPS26, CREB3L3, RAB5C, GATC, APOBEC3A, ICMT, HIBADH, PPP1CA, TRMT10C, SLC25A44, PCBP3, RAB42, C1GALT1, NF2, MCRS1, UQCRC2, URB1-DT, EPB41L4A-AS1, KRT5, PUS7L, TGM7, UOX, EXOC2,
TRAPPC3, FBXO31, CFAP221, INO80B, WDR11, SNORD18B, PCK2, ZNF570, CCDC159, MAPRE2, NXPE3, FUNDC2, RAB21, SIGLEC12, TTC13, TECPR1, MIR3685, SNORD44, MLKL, DPYS, NUP210L, ZNF81, CAND1, S100G, CRYZ,
FBXL9P, SLC26A8, SPTLC3, ACO2, HUWE1, LUC7L3, PAXBP1-AS1, H3C10, CFAP36, DKK1, SOD1, RTN3, PTH, FAM78A, MST1P2, SDHAF3, SLC25A10, MIR4761, RBPJ, CDC14A, MKI67, CEP57L1, ZNF461, RPL13, NDUFC1,
SERTAD2, FTL, DFFB, SNORD60, MID1IP1, PPP3CC, TSACC, YPEL2, SCML1, ZFAT, ABCB6, ZC3H12A, SYN1, MIR300, LSM14B, DMGDH, XPC, RAD54L, CPT2, NCBP3, WDR25, SMAD1, LOC100507377, PTPN12, FAM3C,
MTERF4, GSTCD, SERPINE2, SHKBP1, SNORD58A, ZNHIT3, SNORA64, EGF, SET, FMN1, NWD1, ABLIM1, DNAJB12, WDR33, NDUFS5, ARMC8, LCOR, NEURL4, TOE1, KHDC4, CEP63, DNAJC25, PJA2, RBMX, PIK3R2,
ZNF597, LAPTM4A, TLCD3A, RPP30, LOC729739, APC, MITD1, CR1L, SLC31A2, AXIN2, DSC3, CES1P2, SLC6A9, NUP155, DDX39B, RNF31, SDSL, RPS9, PFKFB2, TTL, H3C3, ATG4A, ZNF663P, NOLC1, EDC4,
ISY1-RAB43, LTA4H, LYRM1, CDC26, VSNL1, VILL, CCND1, UTP3, MLLT6, MIR1207, CDT1, FAM43B, PIGN, RALY, TSPAN14, HROB, HMGN3, MFAP1, IFT74, RPS25, SLC25A1, MRPL50, TCF7L2, IMMP2L, SERPINB5,
LARP7, ARL6IP4, MNT, STX3, MIR128-1, BLVRB, ST7-AS1, KIF1B, ERI3, TRIM32, RBM14, ANKRA2, VMP1, RAPGEF1, ETFRF1, RNF11, PKN2, MYT1, CDIPT, CCDC14, TIMM21, LOC152225, FAM170A, PEX6, PACS1,
LOC643542, TAOK2, ZNF664, ZNF664-FAM101A, MREG, TNFRSF21, PTK2B, EIF3F, ARFGEF1, COPS4, ATP5F1C, TUBB1, HSDL2, EBAG9, LOC100630918, RBM34, SNORD19, MMACHC, SMPDL3B, RAB3C, SNORD19B, LINC00313, CASP3, RASGRP4, GPR143, TIGD6,
RABGGTA, ARL6IP1, ARL4A, UCK2, GRIPAP1, PBX3, FBXO2, ZNF101, FRG1BP, DSC2, CBX2, AIFM2, SERINC5, SRRD, CHI3L2, ERICH6, LOX, BLOC1S6, TLX2, COQ9, PNO1, TMEM38A, SUPT20H, MUC15, CDK6,
GPATCH3, UQCRFS1, NIT2, SEPTIN12, OR51B5, NHLH1, ALG8, MIR381, BPIFB1, DLG4, MIA-RAB4B, MR1, RMND5B, AMZ2, LONRF1, SNORD11B, RAB43, STN1, WDR26, HSF2, H2AC21, ATL2, ZNF30, SERPING1, PSMA4,
RNH1, DCAF15, MOSMO, CGRRF1, ELAPOR1, EMG1, DNTTIP2, ATP5MG, TM4SF18, SLFN5, EEF1A1, LPAR1, YTHDF2, DMAC2, DDX56, ZNF57, DPP3, TEX19, MRPS28, PEAK1, VPS37A, ALKBH2, PQBP1, KRTAP3-3, COMMD2,
ZNF426, PLBD1, LOC100507194, MED31, SERPINA5, METTL25B, TMBIM1, PALS2, UBE2H, ZGRF1, SNORA63, PML, RNPEP, COG7, PAWR, SRSF6, GPR75-ASB3, PRPF18, ODR4, SELENOW, ZNF33B, PRRT3, SPRY2, CCRL2, BRD10,
C2orf69, COL6A4P1, KRTAP10-12, SLC35A2, GLP2R, VCPIP1, ZBED5, AFP, MIR376C, BCAT1, HOMER1, PROSER3, TIMM8B, HLCS, C16orf95, ARHGEF12, CCNB2, CEP104, ZG16B, C4BPB, SLC39A8, CPSF4L, PRR15, TBL1X, CCL18,
C19orf73, ZFYVE28, LELP1, ADARB1, OPN3, LOC441204, BRD3OS, SNORA40, CDHR4, MRPL52, MST1, VDR, YIPF3, CTDSPL2, AMD1, DHX40, SNORA24, HCG18, FEM1B, BEND6, OR1L8, SSBP1, PKIB, ZNF514, RBMX2,
LRRC61, RNF10, SERPINB8, RETREG2, KDM4A, CIROZ, MIAT, HDAC2, ZNF582, UCHL3, CDC42, GGA3, LY6H, SCCPDH, MTMR9, LOC400548, CFAP20, MIR762, AURKB, MIDEAS, PTPN1, OTX2-AS1, CNDP2, COMMD8, HSD3B7,
FDXACB1, DHX32, PCDHB6, CCDC15, RAD23A, TSEN15, ZNF358, APOOL, IMPA1, MIR3131, ALKBH6, TAF4B, B4GALT5, ADAMTSL2, NLRC4, MYO9A, EHD4, IL10RA, SNORD29, ROM1, CENPC, KBTBD12, CRISP3, MIR216B, MUS81,
MTPAP, PAFAH2, LGALS8-AS1, NFKBIB, RTL3, ACP2, CLK1, MIR1181, SCMH1, MRPL42, DEDD2, ALG3, MYH1, ERG28, PABPC1L, SAT1, RWDD1, STYX, MAN2C1, LNP1, R3HDM1, STX7, SIRT3, PAK1IP1, DTWD1,
ZCCHC7, PIF1, ADGRV1, SDF2L1, NR2C2, RHOBTB1, VANGL1, CD80, EXOC7, RHOD, HEXB, BCAP31, RNF157, WDR87, CLCA4, LOC100506844, SACK1H, FNDC4, DKFZP434J0226, FGF7, CSNK1A1, ZNF440, LAPTM5, MYADM, FERMT1,
MAGEH1, LOC100128398, SHC1, NT5C2, H2AC16, SETD5, GTF2F1, NBPF10, ARRB2, GABPB2, ALG5, MIR1282, TF, AHDC1, GDPD3, ZNG1E, RRP9, S100A16, EZH1, THSD1P1, SHLD2, SCRN2, SYNGR2, C5orf22, SNORD96B,
DDX11L2, RAD51B, LOC645434, CD59, SNORD57, POP1, PSMB2, SNAPC5, NXT2, UBR2, STOM, MYO18B, TBC1D32, SFPQ, RBM28, CCL8, H4C7, SETD9, PART1, FLII, SPOCD1, RPS13, BRWD1, PAPOLA, TMEM184A,
CHMP1A, TRMT2A, ARMC5, SNORD99, MCAM, SLC60A2, PLXNA2, HOXD3, NLGN4Y, GLRX, DNAH7, BTF3L4, ARPIN-AP3S2, TAF6, C1D, SEC23A, CHD1L, SUMO3, FRMD6-AS1, VN1R4, TMEM209, RPL10, SNORA70C, BORCS6, AIP,
NME6, STK4, SLC9A1, CAD, RPS15A, RANBP9, NDUFAB1, MROH8, CLEC4F, MZT2A, SMARCD1, GPSM1, TNIK, RASSF6, PCDHA11, LOC344967, KIF21A, HPS1, RER1, GRM3, URB1, TGFBR2, TOP1, SMG7-AS1, DCX,
SETD6, CASP9, ZMYM3, SDF2, CD109, SND1, SLC6A8, SPMAP1, CD84, ADAM9, UTP23, NBEAL1, LOC100131564, DSTN, COA5, MIR3620, UQCRC1, DLX4, H6PD, CDKN1C, TMEM39A, H4C11, CDK10, TXNDC11, ZNF75A,
MIR564, POGK, MIR548Q, PEX16, USP13, PEMT, LINC03033, TAMM41, MIR1304, RAB20, ERAL1, CCDC18, SERPINA3, MALSU1, KTN1-AS1, IFT80, PEX5L, OTOR, GRPEL2, TECR, LIN52, MIR611, MIR4466, LINC00189, CENPO,
KIR3DL3, NPHP1, SEL1L, INPP5F, SNRPD3, EML3, DPY19L3, LRRC27, TYK2, DEFB122, C19orf25, LYSMD4, TAF7, MIR4695, SERTAD1, UBE2Z, MTFP1, ITPKC, ILRUN, C2CD2L, TEX10, JMY, HNRNPDL, SLITRK2, SLC6A13,
PER1, ALPK1, LCTL, BNIP3, SCGB1C1, COXFA4, NCDN, DPM1, MBLAC2, DHPS, MARK2P9, SLC7A2, TRIM37, PRKAG3, EPHB4, GMCL2, PPP2CA, LOC100505782, NFKBIL1, CLTB, SLC30A4, LOC646999, LGALS17A, C18ORF21, POLD1,
CDC42BPA, ISG20L2, PELO, SLC30A9, AMER1, KRTAP12-1, VDAC2, STK11IP, TRIM55, KRT13, HS2ST1, SLC35B1, ETFDH, SMPD3, MDH2, MCRIP2, TDRD1, CENPI, RBM7, KRTAP4-5, HMG20A, H4C8, ARHGEF9, PEX2, MARF1,
MIR1224, MAGI3, KRTAP5-10, DHX35, VCF1, MBNL1, PSMB3, KLHL18, MRPL18, PIAS2, H4C12, ASH2L, ZNF718, MTRFR, UQCC2, FSHB, RPSA, ZCCHC4, RHOB, MDH1, SSBP3, NCLN, TOMM40, EEF2K, MDM4,
RAB39B, NRG3, ZNF443, TNNT2, ATG2B, HNRNPA1P10, EIF3G, ABTB2, TK2, RETREG3, COX6B1, DDB2, FOXA1, MACC1, DNAJB2, STAMBP, PBK, L3HYPDH, TEX47, ABHD15, ITGAE, H2AC12, COQ10B, SYT7, SNORA26,
ANXA11, CATSPERG, ANKRD52, KRT39, FLYWCH1, MIR4754, LOC148696, SNORA14A, MRM1, TRIP6, DNAJC14, UBAP2L, APEH, SNORA81, MIR1292, CHD6, CIMIP5, UNK, CAPNS2, MIR4707, DOC2B, TMC7, PROP1, IQCK, MBD4,
ARMC6, CD274, PGA3, ZNF223, TSPYL1, MIR4514, SNORD2, IPO7, SNORD1B, HIVEP1, SARM1, ADAMTS17, IGFBP6, SOBP, IL6, FCRLB, NR1I3, ARHGAP29, ERLN, FTSJ3, SRSF8, SNX27, SLC17A1, POP7, MIR548B,
PRR15L, RBM3, SLC25A17, PHF19, ASB11, FBXW11, TMEM177, SERPINC1, CLDN12, JPT2, RFC2, SUPT3H, C3orf18, RIT1, CD4, HSPA5, ADAT2, HYAL4, C16orf86, TIMM10, ISL2, BRAT1, CRCP, EXOSC8, ACADSB,
USP31, SPDYC, TCIRG1, CDC25A, TTI2, BTN1A1, GRPEL1, MIR3193, LAMTOR2, SNORA18, THEM6, SEC14L4, STK17B, AHCYL1, DGAT2, RPL38, HDAC3, ZNF543, ADPGK, ABCB11, MIR4721, LOC100133315, MIR223, GRM4, RNASEH1,
MIR4435-1, PPP1R14D, MIR22HG, CCNH, MMP24, EXOSC7, SLC2A4RG, H2AC7, TANGO2, TULP2, MEPCE, SNORD31, AP3M1, CD248, ADAM15, CCNL1, SMIM15, NKIRAS1, SNORD105, CXCL8, MIR3661, CWC25, SNORA13, KCTD7, ALYREF,
SNORA79, PYGL, TRAP1, LGALS3, WDR27, ZNF684, HYAL2, DHRS12, WASF1, ZBTB32, EMP3, HMMR, TSPAN8, CFAP61, IFIH1, F3, SNORA48, ARMC12, SMIM29, QDPR, AKAP17A, CDK19, FAM120A, NAALAD2, CSAD,
RAVER1, IL15, PDE6D, TXN2, MDK, WDR91, ZNF408, IER2, BTD, TUBG1, ZNF567, EXD2, COMTD1, SNORA57, LOC100270804, SUCLG1, NCR3LG1, NFATC3, LOC100507462, ANKHD1-EIF4EBP3, GYPA, DONSON, NUDCD3, MIPEP, IST1,
LOC153684, CCNL2, SNORD59A, SF3B3, ARFRP1, IGFALS, SIK3, PRADC1, LOC100129620, THADA, ACY1, NAP1L4, MYEOV, OSTF1, DIRAS2, SMO, RWDD3, CUL5, NFXL1, ZFR, B3GNT5, ZNF92, NRDE2, ZNF484, OR2T10,
RABIF, PRRG4, LOC100130264, CP, DNASE1, FIRRM, HERC6, PLSCR5, TUFM, S100A9, EIF4A1, SP9, SPTBN4, BICD2, MRPS12, MAG, CEP112, UQCR10, PPIA, MGAT2, SF3B5, AP1B1, SNORD74, ANKRD12, RREB1,
ACAA1, ADGRF2P, S100A2, MIR130B, FAM24B, ENO3, COX18, DNTTIP1, ZNF280D, RIMKLA, MT1B, SUV39H1, CLNS1A, TMEM14B, MIR4657, TMEM183BP, PNRC2, BFSP1, ZNF398, ZNF503-AS2, HS1BP3, TAGLN2, TTLL11, SNHG11, FCHSD2,
LOC100287944, SNORA3A, STRADB, RRP15, FH, MED19, SNORD101, PRND, GNG4, PERP, TCP10L, ATP10D, MACO1, C16orf46, AQP3, MIR626, TARS2, TOP1MT, RNF141, REXO1, RAMAC, GSTA4, PNN, RTTN, GPKOW,
IFI44L, PEX14, SMCO4, AP4S1, ZNF366, CMC4, SGTB, RSRC2, PRDX1, NAA20, CLIC2, DYNLT3, SNORD35A, RBBP6, C6orf52, PRSS37, SNORD16, POLR2A, PF4V1, CDK11A, ZNF317, MAK16, CCNP, PYROXD1, OR5P2,
COA7, MAGEF1, TSPAN6, ZNF599, CDIP1, E2F4, ZNF706, FANCA, SAP30, TRIB1, CHUK, PDXDC1, TMEM150B, AP1G1, TMED3, TBCA, MIR654, MTF1, SNORD45A, CHMP1B, TMPO, VTRNA1-2, ZBTB42, WDR74, RAD17,
TRIP12, TWF1, OR8B2, H4C3, C11orf65, MTHFD2, H2AC6, GSE1, CREBZF, POLR3G, CCDC138, LOC100505478, KLHL23, MAP10, KLF15, MEPE, SEC14L5, CALML6, TRAF7, METAP2, GPR137C, KRT6C, ELAC2, ADGRG3, RPRD2,
SPTA1, DNAJC12, TRIM33, NPAS4, QTRT2, IL1R2, CASQ2, SPCS2, LOXL4, HAUS4, CCDC28A, GNL2, TTC4, TRAM1L1, HDAC6, NAA15, IL7, SCOC, LINC01621, YOD1, GATD3, APOC3, MIR1178, USP27X, KMT2C,
PSCA, SELENOS, H3C1, ZNF562, RIOK2, TAF1B, VDAC3, SENP7, MMUT, DYNC2I2, PPIL3, ZNF626, ZFYVE26, H2BC10, DSEL, SMG1, LOC100270746, ATP5F1B, RHBDD3, SLC22A7, REV3L, BANF2, CMYA5, TUBGCP5, TRMU,
MAP4, CCDC80, SEC24B, NXF1, BAZ2A, TMTC2, ACCSL, TMEM184C, AKIRIN1, COX14, CDV3, SNORD45C, TOMM6, ZNF37BP, IRF2BP2, ARAF, PTDSS1, TRIM11, H1-2, SUPT5H, MED16, SNHG1, ANP32E, INSIG1, MIR4776-1,
GLUD1, ATG9B, AGAP2, QRICH1, ADI1, SCNM1, BABAM2, SEC22B, BTF3, LETM2, DZIP1, FRAT1, CREB1, LOC728613, SPR, RFX8, NPRL3, AMT, CDC25C, DRGX, SF3B2, FJX1, POLR2L, MPV17L2, SPRYD3,
MRPL24, IRGQ, KIAA1549L, ISG15, FANCC, IQGAP2, TRMT11, MARCKSL1, PIK3IP1, RBM26, ZFP30, KRCC1, DHX8, SNORD81, CD33, ANXA4, KATNBL1, KLHL32, MFHAS1, MCM2, PLEKHO2, CBR3, AEN, EEF1AKMT3, SPAG8,
VTRNA2-1, VAC14, ZBTB39, OR4C6, ETS2, BRIP1, MIR3199-2, RASIP1, TMEM97, CCDC38, ARHGAP22, IMPDH2, CTSO, IBTK, STRA13, PGAP2, TBC1D22B, DCAF6, AHNAK, PLAC8, C2orf72, CDKAL1, RAD51AP2, AP2S1, SH3TC2,
CTDSP1, SUMF1, CC2D1A, DPH2, PIGX, KIR3DL1, TTC1, IMP4, SGTA, GRK6, GTPBP1, PCDH15, MYL12A, OXSR1, RNF213, LOC284798, LINC00596, CENPP, C17orf67, ANKRD42, DNAAF11, PPIF, SLC19A3, ALDH3B1, ERICH5,
CHRNA1, CD300A, TGIF2LX, CDC37L1, RFWD3, ACE, INTS9, TMEM248, LRRC3C, STRIP1, KBTBD7, EIF3E, C2CD3, H1-4, DHX38, PPP1R26, SPIRE2, GALNT2, COG4, AAA1, MYOG, MBTPS1, MANEA, SYNGR3, PHKA1,
AAMP, C1GALT1C1, SP140, SCAF1, SECTM1, KEL, CCP110, GPR137B, PMS1, NOP14-AS1, SH2D5, C6orf120, SPIN1, AGTPBP1, NUP37, MRPS21, ZZZ3, TRMT5, MIR638, AGL, TFAP4, TIMMDC1, TFPI2, TAB2, CEP164,
HOXB9, FUS, CRYGA, MOSPD3, RPUSD3, ESYT3, HJURP, BTBD10, PIR-FIGF, AKTIP, TMCO1, WDR81, CRELD1, ZNF213, DDX23, PDXDC2P-NPIPB14P, GYG1, GPCPD1, KIF9, OXSM, HSPB3, DBIL5P2, CRLF3, TMEM200B, ZBTB20,
RBM5-AS1, BNIP3L, SECISBP2, KDM2A, TMEM80, MAP3K7, MIR2861, SPAG5-AS1, SH3PXD2A, ARRDC4, DENND2D, C5orf63, TJP2, UPRT, HMGN2, GKN1, WDR35, CKLF, GHITM, RRP7A, SDS, NMU, ACP6, NANOS1, MIR4522,
TMEM44, CLUHP3, MIR363, HCG11, LRRC45, SRF, OTULIN, ARL1, LINC00261, CAMK2A, LPXN, DLD, ITPRID2, MRPL40, ICAM5, IFT56, POC5, CASP6, MFNG, SCLT1, INVS, GTF2F2, SLC66A3, ZNF532, BAZ1A,
MIR22, RANBP1, MALL, ZNF211, OCSTAMP, SHARPIN, ZNF248, AFF1, GYPB, HP1BP3, PEX7, ST13, SCML2, FAM216A, MAP3K11, ZSCAN12, SHPRH, LOC399715, PLEKHB2, ANKRD18DP, DUS3L, ABL2, REP15, MIR33B, TIAL1,
METTL4, PSG10P, COLEC12, MGRN1, SFN, TREML2, MIR4461, NTMT1, CFAP77, C10orf71, PAMR1, FBXL19, DYNLL1, STT3A, PCYT2, DSCR9, MIEF2, FLVCR1-DT, MSANTD3-TMEFF1, HDAC8, NPY1R, GIPC1, TCAF1, MARCHF8, LURAP1L,
EEF1B2, LPAR5, HIPK2, TMSB4X, PAK1, KRTAP4-7, ZNF669, MCM8, ACADVL, S100A11, MIR4434, GJA1, ZNF148, SRSF9, TBC1D22A, RBM33, NUDCD1, SEC61B, LRRC52, ANGPT2, ROR1, GLA, SMIM9, DNAJC6, BCL7C,
HNRNPC, PTGER4, CEP44, PKNOX1, HSD11B1L, PAAF1, NFKBID, LIN7C, CMTM6, BBS1, HIVEP2, LDLR, ATP5MF-PTCD1, BRPF1, HSPB8, CAMLG, NYAP2, TMCO2, CNTNAP5, GAK, MMP9, SSB, C12orf60, BLTP3B, IGF1,
CEP20, LPIN3, MIR4698, COQ10A, PRKCI, AGA, GOLT1B, TMEM213, CNBD1, MT1IP, MIR451B, LINC00265, CHRD, OVCA2, KIF5A, PTP4A2, UQCC6, SEC23B, TUBA8, GNG5, GFI1, NEU1, ARRDC1-AS1, SLC44A1, AURKAP1,
LOC284837, FKBP7, TNS1, OGFOD2, ZNF276, GOT1, PITPNA, BORA, CYP2C18, ZBTB43, C3AR1, RNGTT, NKX1-2, LOC100132146, SEPTIN1, SEC22C, ZNF2, CENPS-CORT, WDR89, MIR4738, ZNF606, LOC400655, MEX3C, ZFP28, TSLIG3B,
POLR3D, EPB41, MLXIPL, CDC42SE1, EXD1, RBM42, ZNF410, SMIM3, MTBP, SNORA75, ZNF227, FCAMR, DDX27, NINJ1, ESPL1, IFT81, MIR451A, RPL7A, ZIC1, BPIFA1, FGF12, PRMT7, MAP2K3, GRB10, PSME4,
GRK4, TXNDC16, TRAPPC2L, CDKN2A, KLHDC3, MIR3925, TSPAN4, ITPR2, TRPV3, LOC643770, SDCBP, GULP1, GSTA2, DHRSX, MMS22L, KLHL7, OFD1, CASP14, PNPLA1, RNF121, PDZD11, SF3B1, ATP6V1F, BBLN, RUNDC1,
PLIN3, ZNF367, PABIR1, SWI5, ERP44, ERCC2, TRERF1, PSMC6, TMEM212, INTS12, TMC1, SBNO1, DQX1, FLJ37035, IRAG1-AS1, PRDM10, ASF1B, SLC7A5P2, LOC339874, POU5F1P3, ZNF621, MIR3610, TMEM69, PPP1R3G, HCCAT5,
IFI6, TENT5A, TRABD2A, NME1, PTTG3P, ELOVL3, SQOR, ABCA3, NDC1, EVI2B, LRRC24, TMPRSS3, PPP4R4, GAA, FUT5, MIR4309, PYCARD, ZNF396, ARPC5, PRRT1, SPATC1, GM2A, RRP12, SYT14, MKS1,
GK, PEX3, EFHD1, ERI1, POLA2, SMARCA2, H4C16, MAP3K3, SLC43A1, BET1L, CMPK1, CCDC47, GTF2E1, ZCCHC9, GTF3C2, PRELID2, LOC644838, POC1B-GALNT4, IL32, ZNF790, EIF2S3, ASGR1, MIR335, TPI1, METTL15,
TMEM41A, DKC1, BRD4, LOC100288911, DBF4, ABHD3, NFKBIA, ANKRD2, LOC647323, ERCC1, BAK1, IMPG1, TEAD1, MRPL3, DHCR24, TOP3B, DUSP10, PRR35, MIR146B, SLIRP-OT1, NUP107, ABCF2, HIC1, POLE3, HMGXB3,
HSPE1-MOB4, RUNX1, PPP4R2, RUBCN, VMA22, GCC2, NEDD4L, CASP12, KIF11, BCL2L2, MIR636, ULK3, ZC3H12C, ADPRM, ME1, AANAT, ACSM3, KIAA0753, C1orf50, TMEM263, SUCLA2, ISX, MCTS2, CEMIP2, SNORD36B,
KYAT1, PLEKHA8P1, RND1, MCMBP, INHA, NOP10, PSMA1, HSP90B1, KIF15, PCDHA3, ZNF703, SPG11, VSIG1, CAMKMT, KATNA1, KIF4A, DYRK2, POU1F1, AMELY, USP7, CNPY4, GABPB1, SNORA71A, MPRIP, GYPC,
MTSS1, ZNF79, UBE4A, ZNF770, CEP135, FBXL19-AS1, GNB4, SNUPN, MIR548AI, CA5B, PNKP, UBE2Q2, PPP1R3C, GPATCH2, INPP5B, EPB41L2, NUSAP1, GLCE, SNHG29, ZDHHC14, CTR9, MBD5, LARS2, CENPL, TMEM131,
BPHL, TXNDC9, MIR3655, VAT1, GGA2, PIK3C3, EIF4EBP2, CCDC87, C1QB, BTRC, NEK5, AZI2, TRIM35, LEPROTL1, CCL20, NDUFA2, RSRP1, SLC26A1, PLEKHM2, GPRC6A, CPLX1, PARP1, TGIF2, ZNF846, CLDN25,
IRF2, ZNF576, SNORD83B, DDX50, ZMYM5, LOC100506368, MIR2392, UXS1, TUBB2A, CDC123, MIR4505, DPYD, ACOT8, TMX1, OR1F1, MTDH, HOXC6, RNU4ATAC, LINC02210, PSME1, TLCD3B, SCYL2, FTX, KAAG1, TRIM54,
NKRF, FMO4, DCTN1, STIP1, MIR3158-2, OR4X1, DUSP14, TRMT1, SYT17, OR10G7, EFNA4, NAT8B, CSAG1, ATP2C1, CWF19L1, TRAPPC2B, PHTF2, HNF1A, ZNF292, ZNF20, FNTB, FAM186A, HNRNPH2, DIS3L, RGL1,
PARK7, SLC25A48, OTUD7B, NACC1, CCDC51, LOC653486, DNAJC25-GNG10, ELK4, AUH, MRRF, TINAG, BFAR, LPAR6, CHPF2, TKTL2, RPS21, ATF2, EFNA2, PCOTH, ATG9A, KNTC1, AJUBA, GPATCH2L, VPS35, OR2M3,
AP3D1, USP45, DDIT3, DUSP19, SNORD79, WDR93, GZF1, ZNF341, CBLB, MYCL, TCTA, ANO6, HLA-L, ZDHHC2, ZSWIM8, LGALSL, RSPH14, ATIC, DCAF16, SMARCAL1, WFDC12, SP4, COPS5, P3H1, CCT8,
SEMA4C, SNHG8, EP400P1, APRT, GDAP1L1, WTAP, PLAA, EXOC6B, PA2G4P4, OLFML3, MIR3130-1, COPA, ZNF280A, F10, GAB3, TMEM41B, OGA, ARID3B, UGT2B7, CDC37, GTF2A1, MFN1, ENAM, NTHL1, SHTN1,
ZBTB41, NBR1, STAT6, OTUD4, IFT122, TNFAIP8, BTBD7, MIR557, TIRAP, MRPL54, THOC2, GAN, H3C13, IP6K2, TMEM260, CCDC9B, CERS2, DDX60L, TMEM268, DLEU2, FBXL8, TNFRSF10B, SCO1, LOC100287632, MIR4736,
FSAF1, AMBP, MIR4767, CERKL, KRTAP13-2, SLMAP, UTS2B, NDUFA11, CLPTM1, SESN3, DGKI, LRP1B, MYH10, CFAP97, TRIM3, SERPINF1, SGO2, TAF1, URGCP, LRRC40, FGFR1OP2, LOC100133091, RPL13AP5, SUOX, MC3R,
ST20, CYB561D1, SPAG17, USP14, BID, SGK2, VAMP8, CNOT3, TYW1, ATXN2L, LINC01554, MTCP1, LNPK, FGD1, CUBN, LOC728730, CCSAP, ARHGAP4, TM9SF1, CTU1, PRMT5, KDM6A, GPR19, SCRT1, COPS7B,
COTL1, SLC38A8, HOOK1, PIH1D1, CRYAA, ODAPH, TNP2, APOBEC3C, GEMIN8P4, IL9, NUDT13, LMO2, MERTK, ARSK, TFG, SENP2

Gene list: MAFF
v-maf avian musculoaponeurotic fibrosarcoma oncogene homolog F. The protein encoded by this gene is a basic leucine zipper (bZIP) transcription factor that lacks a transactivation domain. It is known to bind the US-2 DNA element in the promoter of the oxytocin receptor (OTR) gene and most likely heterodimerizes with other leucine zipper-containing proteins to enhance expression of the OTR gene during term pregnancy. The encoded protein can also form homodimers, and since it lacks a transactivation domain, the homodimer may act as a repressor of transcription. This gene may also be involved in the cellular stress response. Multiple transcript variants encoding two different isoforms have been found for this gene. [provided by RefSeq, Jun 2009] (NCBI Entrez Gene Database, 23764)
Link: http://www.ncbi.nlm.nih.gov/gene/23764
